Organism: Homo sapiens
Source: Harmonizome dataset HMDB Metabolites of Enzymes
Set type: metabolite
Association: protein-metabolite associations by manual literature curation
Measurement: association by literature curation

Genes (34):
APOA1, APOA4, APOA5, APOB, APOC3, APOE, CD36, CEL, CES1, CETP, CPT1A, CPT1B, CPT2, DGAT1, DGAT2, LIPA, LIPC, LIPE, LIPF, LIPG, LPL, MGLL, MOGAT1, MOGAT2, MOGAT3,
MTTP, P4HB, PLB1, PNLIP, PNLIPRP1, PNLIPRP2, PNPLA3, PNPLA4, SLC27A1

Set: TG(20:3n6/18:3(6Z,9Z,12Z)/22:5(7Z,10Z,13Z,16Z,19Z))
Link: http://www.hmdb.ca/metabolites/HMDB53854
